Stem Cell Stomach Human
Homo sapiens, Enrichr library CellMarker 2024

Set type: marker genes of a cell type
Resource: http://bio-bigdata.hrbmu.edu.cn/CellMarker/

Genes (10):
SOX2, OLFM4, ITGA6, CD44, CD24, CXCR4, LGR5, LINGO2, PROM1, THY1
